Anti-Inflammatory Agents, Non-Steroidal
Homo sapiens, Enrichr library PhenGenI Association 2021

Set type: genes mapped to variants associated with a trait
Resource: https://www.ncbi.nlm.nih.gov/gap/phegeni

Genes (16):
- ABI3BP (ABI family member 3 binding protein)
- BANK1 (B cell scaffold protein with ankyrin repeats 1)
- CAMTA1 (calmodulin binding transcription activator 1)
- CTBP2P4 (CTBP2 pseudogene 4)
- DDX18P4 (DEAD-box helicase 18 pseudogene 4)
- HLF (HLF transcription factor, PAR bZIP family member)
- IFT43 (intraflagellar transport 43)
- MEX3B (mex-3 RNA binding family member B)
- PPP3CA-DT (PPP3CA divergent transcript)
- PSMC1P8 (proteasome 26S subunit, ATPase 1 pseudogene 8)
- RAD51B (RAD51 paralog B)
- RIMS1 (regulating synaptic membrane exocytosis 1)
- RPL7P40 (ribosomal protein L7 pseudogene 40)
- SYTL2 (synaptotagmin like 2)
- TBXAS1 (thromboxane A synthase 1)
- TMC3 (transmembrane channel like 3)
